Organism: Mus musculus
Source: Gene Ontology annotations
Aspect: molecular function
Evidence codes: ISO sequence orthology

Genes annotated directly (3):
- Akr1b10 (aldo-keto reductase family 1, member B10): enables, ISO
- Akr1b7 (aldo-keto reductase family 1, member B7): enables, ISO
- Akr1b8 (aldo-keto reductase family 1, member B8): enables, ISO

GO term: farnesol dehydrogenase activity
Catalysis of the reaction: 2-trans,6-trans-farnesol + NADP+ = 2-trans,6-trans-farnesal + H+ + NADPH.
Identifier: GO:0047886
Parent terms: is a oxidoreductase activity, acting on the CH-OH group of donors, NAD or NADP as acceptor
